GO0019221 cytokine mediated signaling pathway
Homo sapiens, miEAA, miRWalk GO mature

microRNAs (178):
hsa-let-7a-5p hsa-let-7b-5p hsa-let-7c-5p hsa-let-7d hsa-let-7d-5p hsa-let-7e-5p hsa-let-7g hsa-let-7g-5p hsa-let-7i hsa-let-7i-5p hsa-miR-1-3p hsa-miR-100-5p hsa-miR-101-3p hsa-miR-103a-3p hsa-miR-106a-5p hsa-miR-106b-3p hsa-miR-106b-5p hsa-miR-10a-5p hsa-miR-1180-3p hsa-miR-122-5p hsa-miR-1224-5p hsa-miR-1226-3p hsa-miR-1229-3p hsa-miR-1236-3p hsa-miR-124-3p
hsa-miR-1256 hsa-miR-125a-3p hsa-miR-125a-5p hsa-miR-125b-5p hsa-miR-126-3p hsa-miR-1260b hsa-miR-128-3p hsa-miR-1287-5p hsa-miR-1296-5p hsa-miR-1301-3p hsa-miR-130a-3p hsa-miR-130b-3p hsa-miR-130b-5p hsa-miR-132-3p hsa-miR-135a-5p hsa-miR-138-5p hsa-miR-141-3p hsa-miR-143-3p hsa-miR-145-5p hsa-miR-146a-5p hsa-miR-146b-5p hsa-miR-148a-3p hsa-miR-148b-3p hsa-miR-148b-5p hsa-miR-149-5p
hsa-miR-150-5p hsa-miR-151a-5p hsa-miR-152-3p hsa-miR-155-3p hsa-miR-155-5p hsa-miR-15a-5p hsa-miR-15b-5p hsa-miR-16-5p hsa-miR-17-3p hsa-miR-17-5p hsa-miR-181a-5p hsa-miR-181b-5p hsa-miR-181c-5p hsa-miR-183-5p hsa-miR-185-5p hsa-miR-186-5p hsa-miR-18a-3p hsa-miR-18a-5p hsa-miR-191-5p hsa-miR-1914-3p hsa-miR-1914-5p hsa-miR-192-5p hsa-miR-193a-5p hsa-miR-193b-3p hsa-miR-195-5p
hsa-miR-196a-5p hsa-miR-197-3p hsa-miR-199a-3p hsa-miR-19a-3p hsa-miR-19b-3p hsa-miR-200a-3p hsa-miR-203a-3p hsa-miR-204-5p hsa-miR-20a-5p hsa-miR-20b-5p hsa-miR-21-5p hsa-miR-210-3p hsa-miR-215-5p hsa-miR-216a-5p hsa-miR-217-5p hsa-miR-218-5p hsa-miR-219a-5p hsa-miR-22-3p hsa-miR-221-3p hsa-miR-222-3p hsa-miR-23a-3p hsa-miR-23b-3p hsa-miR-24-3p hsa-miR-25-3p hsa-miR-26a-2-3p
hsa-miR-26a-5p hsa-miR-26b-5p hsa-miR-27a-3p hsa-miR-28-5p hsa-miR-296-3p hsa-miR-29b-3p hsa-miR-30a-3p hsa-miR-30a-5p hsa-miR-30b-5p hsa-miR-30c-5p hsa-miR-30d-5p hsa-miR-30e-5p hsa-miR-31-5p hsa-miR-32-5p hsa-miR-320a-3p hsa-miR-320b hsa-miR-324-3p hsa-miR-324-5p hsa-miR-326 hsa-mir-328 hsa-miR-328-3p hsa-miR-330-3p hsa-miR-330-5p hsa-miR-331-3p hsa-miR-335-5p
hsa-miR-337-3p hsa-miR-340-5p hsa-miR-342-3p hsa-miR-34a-5p hsa-miR-361-5p hsa-miR-362-3p hsa-miR-365a-3p hsa-miR-373-3p hsa-miR-374b-5p hsa-miR-375-3p hsa-miR-378a-3p hsa-miR-378a-5p hsa-miR-383-5p hsa-miR-409-3p hsa-miR-421 hsa-miR-423-3p hsa-miR-424-5p hsa-miR-425-5p hsa-miR-454-5p hsa-miR-455-3p hsa-miR-483-5p hsa-miR-484 hsa-miR-489-3p hsa-miR-505-5p hsa-mir-520c
hsa-miR-520c-3p hsa-miR-590-3p hsa-miR-608 hsa-miR-615-3p hsa-miR-622 hsa-miR-625-5p hsa-miR-652-3p hsa-miR-7-5p hsa-miR-708-5p hsa-miR-744-3p hsa-miR-744-5p hsa-miR-760 hsa-miR-766-3p hsa-miR-769-3p hsa-miR-769-5p hsa-miR-877-3p hsa-miR-877-5p hsa-miR-9-5p hsa-miR-92a-1-5p hsa-miR-92a-3p hsa-miR-92b-3p hsa-miR-93-3p hsa-miR-93-5p hsa-miR-935 hsa-miR-96-5p
hsa-miR-98-5p hsa-miR-99a-5p hsa-miR-99b-5p
